Organism: Xenopus laevis
Source: Gene Ontology annotations
Aspect: biological process
Evidence codes: IEA electronic annotation

Genes annotated directly (2):
- mad2l1.S (mitotic arrest deficient 2 like 1 S homeolog): acts upstream of or within, IEA
- mad2l1.L (mitotic arrest deficient 2 like 1 L homeolog): acts upstream of or within, IEA

Further genes annotated to more specific terms (29):
anapc15.L, atm.L, bora.S, bub1.L, bub1b.L, chek1.S, cul3.L, cul3.S, dusp1.L, dusp1.S, fbxo43.L, fbxo43.S, fbxo5.L, fbxo5.S, hormad1.S, kntc1.L, mad1l1.L, ndc80.S, nsmce2.L, pkmyt1.S, plk1.S, prmt5.S, spdl1.L, spdl1.S, tpr.S,
wee2.L, znf207.S, zw10.L, zwilch.S

GO term: regulation of nuclear division
Any process that modulates the frequency, rate or extent of nuclear division, the partitioning of the nucleus and its genetic information.
Identifier: GO:0051783
Parent terms: is a regulation of organelle organization
Regulates: regulates nuclear division
Child terms with annotated genes: regulation of mitotic nuclear division (28); regulation of meiotic nuclear division (5); negative regulation of nuclear division (17); positive regulation of nuclear division (4)
